GABA(A) receptor theta (GABRQ)
Therapeutic Target Database, literature-reported target

Gene: GABRQ
Synonyms: Gamma-aminobutyric acid receptor subunit theta; GABA(A) receptor subunit theta
Function: GABA, the major inhibitory neurotransmitter in the vertebrate brain, mediates neuronal inhibition by binding to the GABA/benzodiazepine receptor and opening an integral chloride channel.

Drugs by highest clinical status
Investigative: TBPS (blocker (channel blocker))
